Organism: Rattus norvegicus
Source: Rat Genome Database disease ontology annotations
Evidence codes: IAGP association of genotype and phenotype; IEP expression pattern; IMP mutant phenotype; ISO sequence orthology

Genes annotated directly (180):
- Actb: ISO from ClinVar PMID:12325076; ISO from CTD PMID:16685646
- Actl6b: ISO from ClinVar PMID:25741868
- Adcy5: ISO from ClinVar PMID:11310626
- Adgrv1: ISO from ClinVar PMID:25741868
- Afg3l2: ISO from ClinVar PMID:25741868
- Aldh18a1: ISO from ClinVar PMID:25077174
- Aldh5a1: ISO from CTD PMID:17438226
- Als2: ISO from ClinVar PMID:32581362
- Ano3: ISO from CTD; ISO from ClinVar PMID:16199547
- Ap4m1: ISO from ClinVar PMID:24700674
- Ap5z1: ISO from ClinVar PMID:25741868
- Arf3: ISO from ClinVar PMID:25741868
- Arfgef3: ISO from ClinVar PMID:25741868
- Atcay: IAGP PMID:16246457; ISO PMID:14556008
- Atl1: ISO from ClinVar PMID:15184642
- Atp1a3: ISO from CTD PMID:15260953; ISO from ClinVar PMID:15260953
- Atp2b4: IEP PMID:17092653
- Atp7b: ISO from ClinVar PMID:25741868
- Atp8a2: ISO from ClinVar PMID:25741868
- Atrx: ISO from ClinVar PMID:25741868
- Bche: ISO PMID:2953866
- Braf: ISO from ClinVar PMID:17551924
- Brca1: ISO from ClinVar PMID:25741868
- C1h19orf12: ISO from ClinVar PMID:21981780
- Cacna1a: ISO from ClinVar PMID:10024348
- Cacna1d: ISO from ClinVar PMID:26680202
- Cacna1e: ISO from ClinVar PMID:25741868
- Cacna1g (calcium voltage-gated channel subunit alpha1 G): ISO from ClinVar PMID:25741868
- Cask: ISO from ClinVar PMID:25741868
- Cbs: ISO from ClinVar PMID:10338090
- Ccdc142 (coiled-coil domain containing 142): ISO from ClinVar PMID:16697227
- Cdk13: ISO from ClinVar PMID:25741868
- Chd3: ISO from ClinVar PMID:22495309
- Chd8: ISO from ClinVar PMID:25741868
- Chrna4: ISO from CTD PMID:19404753
- Ciz1: ISO from ClinVar PMID:16199547; ISO from CTD PMID:23222958
- Cntnap1: ISO from ClinVar PMID:25741868
- Col6a3: ISO from CTD
- Coq8a: ISO from ClinVar PMID:22036850
- Cp: ISO from ClinVar PMID:16629161
- Csf1r: ISO from ClinVar PMID:22197934
- Ctnnb1 (catenin beta 1): ISO from ClinVar PMID:23033978
- Cyfip2: ISO from ClinVar PMID:21107423
- Cyp27a1: ISO from ClinVar PMID:25558065
- Cyp2d4 (cytochrome P450, family 2, subfamily d, polypeptide 4): ISO from CTD PMID:16702617
- Dctn1 (dynactin subunit 1): ISO from ClinVar PMID:25741868
- Ddc: ISO from ClinVar PMID:25001633
- Ddx3x: ISO from ClinVar PMID:22722829
- Dhtkd1: ISO from ClinVar PMID:25741868
- Drd2: ISO from ClinVar PMID:10208638
- Echs1 (enoyl-CoA hydratase, short chain 1): ISO from ClinVar PMID:25741868
- Eef1a2: ISO from ClinVar PMID:25741868
- Eif2ak2: ISO from ClinVar PMID:25741868
- Eif4g1: ISO from ClinVar PMID:25741868
- F11: ISO from ClinVar PMID:15026311
- Fa2h: ISO from ClinVar PMID:25741868
- Fbn2: ISO from ClinVar PMID:17576681
- Foxg1: ISO from ClinVar PMID:19578037
- Fus: ISO from ClinVar PMID:25741868
- G6pd: ISO from ClinVar PMID:10221015
- Gabbr2: ISO from ClinVar PMID:25741868
- Gabrb2: ISO from ClinVar PMID:25741868
- Gabrg2: ISO from ClinVar PMID:25741868
- Gch1 (GTP cyclohydrolase 1): ISO from CTD PMID:15389992; ISO from ClinVar PMID:18276179; ISO PMID:7874165
- Gfm1: ISO from ClinVar PMID:25741868
- Glra1: ISO from CTD PMID:17114051
- Gnal: IMP PMID:31678405; ISO from ClinVar PMID:16199547; ISO from CTD PMID:23222958
- Gnal<em1Hpng>: IMP PMID:31678405
- Gnb1: ISO from ClinVar PMID:19344873
- Gria3: ISO from ClinVar PMID:20716669
- Grin2a: ISO from ClinVar PMID:25741868
- Grin2b: ISO from ClinVar PMID:25741868
- Hpd: ISO from ClinVar PMID:32581362
- Ifih1: ISO from ClinVar PMID:24686847
- Ireb2: ISO from ClinVar PMID:25741868
- Irf2bpl: ISO from ClinVar PMID:25741868
- Itpr1: ISO from ClinVar PMID:10664581
- Kansl1: ISO from ClinVar PMID:25741868
- Kat6b: ISO from ClinVar PMID:25741868
- Kcnd3: ISO from ClinVar PMID:25741868
- Kcnq2 (potassium voltage-gated channel subfamily Q member 2): ISO from ClinVar PMID:12742592
- Kif1a: ISO from ClinVar PMID:25741868
- Kif5a: ISO from ClinVar PMID:18853458
- Klhl7 (kelch-like family member 7): ISO from ClinVar PMID:25741868
- Kmt2b: ISO from CTD; ISO from ClinVar PMID:25741868; ISO from CTD PMID:27992417
- Knl1: ISO from ClinVar PMID:18414213
- L2hgdh (L-2-hydroxyglutarate dehydrogenase): ISO from ClinVar PMID:16134148
- Lama2: ISO from ClinVar PMID:16199547
- Lonp1: ISO from ClinVar PMID:25741868
- Lrrk2: ISO from ClinVar PMID:25741868
- Mecp2 (methyl CpG binding protein 2): ISO from ClinVar PMID:10508514
- Mecr: ISO from ClinVar PMID:17576681
- Med27: ISO from ClinVar PMID:25741868
- Mef2c (myocyte enhancer factor 2C): ISO from ClinVar PMID:25741868
- Mipep: ISO from ClinVar PMID:25741868
- Mocs1: ISO from ClinVar PMID:25741868
- Msh6: ISO from ClinVar PMID:25741868
- mt-Nd1: ISO from ClinVar PMID:15466014
- mt-Nd4: ISO from ClinVar PMID:14581685
- Mvk: ISO from ClinVar PMID:10369261
- Naa15: ISO from ClinVar PMID:25741868
- Nars2: ISO from ClinVar PMID:28492532
- Nat8: ISO from ClinVar PMID:16697227
- Ndufb11: ISO from ClinVar PMID:25741868
- Nefl: ISO from ClinVar PMID:12477167
- Ngly1: ISO from ClinVar PMID:24651605
- Npc1: ISO from ClinVar PMID:10521290
- Ogt: ISO from ClinVar PMID:25741868
- Ophn1: ISO from ClinVar PMID:25741868
- Otog: ISO from ClinVar PMID:25741868
- Pank2: ISO from ClinVar PMID:11479594
- Pdha1 (pyruvate dehydrogenase E1 subunit alpha 1): ISO from ClinVar PMID:17043409
- Penk: IEP PMID:22595488
- Pex6: ISO from ClinVar PMID:19877282
- Phip: ISO from ClinVar PMID:25741868
- Pign: ISO from ClinVar PMID:25741868
- Pla2g6: ISO from ClinVar PMID:18414213
- Pmm2: ISO from ClinVar PMID:10386614
- Pnkd: ISO from ClinVar PMID:15262732
- Pnpla6 (patatin like domain 6, lysophospholipase): ISO from ClinVar PMID:25033069
- Pnpla8: ISO from ClinVar PMID:25741868
- Polr3a: ISO from ClinVar PMID:16199547
- Ppfia3: ISO from ClinVar PMID:25741868
- Ppp5c: ISO from ClinVar PMID:35361529
- Prkra: ISO from CTD; ISO from CTD PMID:18243799
- Psen1: ISO from ClinVar PMID:24121961
- Pts: ISO from ClinVar PMID:10585341
- Rab18: ISO from ClinVar PMID:25741868
- Rarb (retinoic acid receptor, beta): ISO from ClinVar PMID:25741868
- Rnaseh2a (ribonuclease H2, subunit A): ISO from ClinVar PMID:25741868
- Rttn: ISO from ClinVar PMID:25741868
- Satb1: ISO from ClinVar PMID:28492532
- Satb2: ISO from ClinVar PMID:25533962
- Scn2a: ISO from ClinVar PMID:18414213
- Scp2: ISO from CTD PMID:16685654
- Sdha: ISO from ClinVar PMID:20484225
- Serac1: ISO from CTD PMID:22683713
- Setbp1: ISO from ClinVar PMID:25741868
- Setx: ISO from ClinVar PMID:28492532
- Slc16a2: ISO from ClinVar PMID:20083155
- Slc18a2: ISO from ClinVar PMID:25741868
- Slc19a3: ISO from ClinVar PMID:25741868
- Slc2a1: ISO from ClinVar PMID:10980529
- Slc30a10: ISO from CTD PMID:22926781
- Slc39a14: ISO from ClinVar PMID:25741868
- Slc6a1: ISO from ClinVar PMID:25741868
- Slc6a8: ISO from ClinVar PMID:15154114
- Smarca4 (SWI/SNF related BAF chromatin remodeling complex subunit ATPase 4): ISO from ClinVar PMID:25741868
- Sox6: ISO from ClinVar PMID:25741868
- Spast: ISO from ClinVar PMID:28492532
- Spg11: ISO from ClinVar PMID:25741868
- Spop: ISO from ClinVar PMID:25741868
- Spr: ISO from ClinVar PMID:11443547 | susceptibility, ISO PMID:11443547
- Sqstm1: ISO from ClinVar PMID:24042580
- Stxbp1: ISO from ClinVar PMID:25741868
- Suclg1: ISO from ClinVar PMID:20197121
- Syncrip: ISO from ClinVar PMID:25741868
- Tango2: ISO from ClinVar PMID:26805781
- Tbc1d24: ISO from ClinVar PMID:16855591
- Th: ISO from ClinVar PMID:10407773; ISO from CTD PMID:15505183
- Thap1: ISO from CTD PMID:23222958; ISO from ClinVar PMID:32581362
- Thoc6: ISO from ClinVar PMID:25741868
- Timm8a1: ISO PMID:11601506 | susceptibility, ISO PMID:11405816
- Tmem151a: ISO from ClinVar PMID:25741868
- Tomm70: ISO from ClinVar PMID:25741868
- Tor1a: ISO from ClinVar PMID:16199547; ISO from CTD PMID:20227500; ISO from CTD PMID:23222958
- Tpk1 (thiamin pyrophosphokinase 1): ISO from ClinVar PMID:25741868
- Trpm3: ISO from ClinVar PMID:25741868
- Tspear: ISO from ClinVar PMID:24033266
- Ttc19: ISO from ClinVar PMID:25741868
- Tubb4a (tubulin, beta 4A class IVa): ISO from ClinVar PMID:22791712
- Ugp2: ISO from ClinVar PMID:25741868
- Unc93b1: ISO from ClinVar PMID:38780621
- Vps13a: ISO from ClinVar PMID:25741868
- Vps4a: ISO from ClinVar PMID:25741868
- Wac: ISO from ClinVar PMID:16199547
- Wdr73: ISO from ClinVar PMID:32581362
- Wwox: ISO from ClinVar PMID:25741868
- Zfp142: ISO from ClinVar PMID:25741868
- Zfp292: ISO from ClinVar PMID:25741868

Genes annotated directly: ISO from ClinVar (22):
Adar, Ank2, Camk2b, Csde1, Dlg4, Fasn, Hecw2, Impdh2, Myo5a, Orc3, Papss1, Pik3ca, Plekhg2, Polr3b, Pura, Shank1, Slc30a9, Slc6a3, Taf1, Tars2, Tspoap1, Unc80

Further genes annotated to more specific terms (75):
Kcna1, Dok7, Drd1, Drd5, Pqbp1, Cc2d1a, Cacna1b, Fitm2, Vps16, Gabra3, Atm, Kcnt1, Kdm5b, Nup54, Tbck, Trpv4, Ebf3, Hpca, Kcna4, Wars2, Map2k1, Ankrd11, Gata1, Zfp532, Atp13a2,
Vps11, Ube2i, Piezo2, Actl6a, Kcnma1, Atp5mc3, Des, Adss1, Kmt2a, Hivep2, Slc25a4, Stag1, Eif2a, Slc25a46, Shq1, Gli3, Slc2a10, Aopep, Ryr1, Mbd5, Epg5, Nexmif, Kmt2c, Zbtb10, Prrt2,
Arid2, Flt4, Kmt2d, Efemp1, Fbxo7, Ezh1, Gys2, Pibf1, Otogl, Kctd17, Sgce, Kcnj10, Atp5f1b, Ube3c, Lsm7, Zbtb20, Ptch1, RT1-Bb, Lig3, Setd5, Pafah1b1, Kcnn2, Kmt5b, Smarce1, Kiaa0586

Disease: dystonia
A movement disease that is characterized by involuntary muscle contractions causing repetitive or twisting movements.
Identifier: DOID:543
Synonyms: adult-onset dystonia; adult onset dystonias; adult onset idiopathic focal dystonias; adult onset idiopathic torsion dystonias; autosomal dominant familial dystonia; Autosomal Recessive Familial Dystonia
Parent terms: is a movement disease; is a Dyskinesias
Child terms with annotated genes: deafness-dystonia-optic neuronopathy syndrome (2); generalized dystonia (21); focal dystonia (65); multifocal dystonia (3); segmental dystonia (1); autosomal recessive Segawa syndrome (2); Parkinson's disease 14 (2); dystonia 28, childhood-onset (1); dystonia 30 (1); dystonia 31 (1); dystonia 32 (1); dystonia 33 (2); episodic kinesigenic dyskinesia 3 (1); dystonia 35, childhood-onset (1); dystonia 37, early-onset with striatal lesions (1); dystonia 22, juvenile-onset (1); dystonia 22, adult-onset (1); paroxysmal nonkinesigenic dyskinesia 3 (1); early-onset dystonia and/or spastic paraplegia (9); dopamine transporter deficiency syndrome (5); hypermanganesemia with dystonia (2); Siddiqi syndrome (1); childhood-onset dystonia with optic atrophy and basal ganglia abnormalities (1); myoclonic dystonia (3); DOPA-responsive dystonia (1); dystonia 9 (1); glucose transporter type 1 deficiency syndrome 2 (2); paroxysmal nonkinesigenic dyskinesia 1 (1); dystonia 12 (3); sepiapterin reductase deficiency (1); Rolandic epilepsy-paroxysmal exercise-induced dystonia-writer's cramp syndrome (1); Microcephaly, Cataracts, Impaired Intellectual Development, and Dystonia with Abnormal Striatum (1); NEURODEVELOPMENTAL DISORDER WITH DYSTONIA AND SEIZURES (1); Leukoencephalopathy with Dystonia and Motor Neuropathy (1); NEURODEVELOPMENTAL DISORDER WITH ABSENT SPEECH AND MOVEMENT AND BEHAVIORAL ABNORMALITIES (1); Juvenile-Onset Dystonia (1); Episodic Kinesigenic Dyskinesia (3); Dystonia 38, susceptibility to (1)
